# LINC02346

Organism: Homo sapiens
Source: Enrichr library lncHUB lncRNA Co-Expression
Set type: genes whose expression correlates most with the named gene across public RNA-seq samples
Resource: https://amp.pharm.mssm.edu/lnchub/

Genes (100):
ADAM11 ASTL ATOH7 BCAM BRSK1 BSN C1GALT1C1L CA11 CACNG3 CACNG8 CALM3 CAMK2A CAMKV CELF5 CHD5 CHN1 CLDN6 CNIH2 CREG2 CTAG1A CYP46A1 DLG4 DLGAP3 DNAJC6 DNM1
DPF1 ERC2 FAM171A2 FBXL16 FOXO6 FXYD7 GABRA5 GAD2 GNG3 GRIN1 GRIN2B HES4 HIPK4 HOXD3 HOXD4 HPCAL4 HTR5A IAPP INSL6 KIF1A KLC1 KLHDC3 LARGE2 LINGO1 LY6H
MAPK8IP1 MEST MYT1L NAPB NCDN NEUROD6 NPHS1 NRGN NRSN2 OTUB1 PABPN1L PACSIN1 PHF24 PHYHIP PNMA6F PRKAR1B PRKCG PRRT1 PTPN5 RAB3A RBFOX1 RCN2 RTN4R SAMD11 SCN2A
SCN2B SEPTIN5 SLC12A5 SLC17A7 SLC4A10 SLC6A7 SLC8A2 SMIM43 SNAP25 SNAP91 SNCB SOX3 SPSB4 SST SULT4A1 SV2B SVOP SYN1 SYN2 TAFA1 TRIM46 UCHL1 VAMP2 ZBTB45 ZSCAN1
